Relations of Homo sapiens GALNT7 in MSigDB transcription factor motif sets, through Pathway Commons

GALNT7 has its expression controlled by GFI1; OR5I1; TCF3.